Nadolol Action Pathway
Homo sapiens, PathWhiz, Enrichment Map gene sets

Identifier: PW000371

Genes (47):
ABCC8 ABCC9 ADRB1 ALG10B ATP1A1 ATP1A2 ATP1A3 ATP1A4 ATP1B1 ATP1B2 ATP1B3 ATP1B4 ATP2A2 CACNA1C CACNA1G CACNA1H CACNA2D2 CACNB1 CHRM2 DLG1 FXYD2 HCN4 KCNA5 KCND3 KCNE1
KCNE2 KCNH2 KCNIP2 KCNJ11 KCNJ2 KCNJ3 KCNJ4 KCNJ5 KCNJ8 KCNK1 KCNQ1 PLN PRKACA PRKAR1A RYR2 SCN5A SLC8A1 SNTA1 SNTB1 SNTB2 TPM1 TPM2
